ANGPTL7
Homo sapiens, miEAA, miRTarBase mature

microRNAs (22):
hsa-miR-6794-3p hsa-miR-6836-3p hsa-miR-4684-5p hsa-miR-6837-3p hsa-miR-3156-3p hsa-miR-1260a hsa-miR-6791-3p hsa-miR-124-3p hsa-miR-200a-3p hsa-miR-1260b hsa-miR-141-3p hsa-miR-483-3p hsa-miR-205-5p hsa-miR-6778-3p hsa-miR-6747-3p hsa-miR-4768-5p hsa-miR-188-3p hsa-miR-6833-3p hsa-miR-1224-3p hsa-miR-520f-5p hsa-miR-6829-3p hsa-miR-6809-3p
